Organism: Homo sapiens
Source: Enrichr library Rummagene kinases
Set type: gene sets mined from supplementary tables of open-access papers
Resource: https://rummagene.com/

Genes (34):
- ARHGEF16 (Rho guanine nucleotide exchange factor 16)
- CELSR1 (cadherin EGF LAG seven-pass G-type receptor 1)
- CFI (complement factor I)
- ESM1 (endothelial cell specific molecule 1)
- FBLN7 (fibulin 7)
- FGF14 (fibroblast growth factor 14)
- GCNT4 (glucosaminyl (N-acetyl) transferase 4)
- GRIA1 (glutamate ionotropic receptor AMPA type subunit 1)
- GRM6 (glutamate metabotropic receptor 6)
- HEY2 (hes related family bHLH transcription factor with YRPW motif 2)
- IL20RA (interleukin 20 receptor subunit alpha)
- IPCEF1 (interaction protein for cytohesin exchange factors 1)
- ISLR (immunoglobulin superfamily containing leucine rich repeat)
- KCTD12 (potassium channel tetramerization domain containing 12)
- LMO2 (LIM domain only 2)
- LYPD6B (LY6/PLAUR domain containing 6B)
- NMNAT3 (nicotinamide nucleotide adenylyltransferase 3)
- OASL (2'-5'-oligoadenylate synthetase like)
- OTOGL (otogelin like)
- PADI2 (peptidyl arginine deiminase 2)
- PROS1 (protein S)
- PWP2 (PWP2 small subunit processome component)
- SATB2 (SATB homeobox 2)
- TBC1D8 (TBC1 domain family member 8)
- TMEM100 (transmembrane protein 100)
- TNFRSF11A (TNF receptor superfamily member 11a)
- TXLNB (taxilin beta)
- VSNL1 (visinin like 1)
- VWA5A (von Willebrand factor A domain containing 5A)
- ZNF107 (zinc finger protein 107)
- ZNF208 (zinc finger protein 208)
- ZNF729 (zinc finger protein 729)
- ZNF91 (zinc finger protein 91)
- ZNF99 (zinc finger protein 99)

Gene list: PMC10291819-13287 2023 3380 MOESM10 ESM.pdf-50-NEK10 NEK10
Study: PMC10291819
